TRPM7 (transient receptor potential cation channel subfamily M member 7)
Homo sapiens, KEA3, PhosD.All library

Content: substrates predicted by PhosD

Predicted substrates (31):
CSNK2A1, PRKCE, IKBKE, MYH10, PRKAA1, PRKAA2, CDK1, GRK5, MAPK9, MYH14, TRPM7, MAPK12, MAPKAPK5, MAPKAPK2, MAP3K3, RPS6KB1, PRKACA, CHUK, MAPK13, MARK4, MAPK8, RPS6KB2, MYH9, TRPM6, MAPK14,
MAPKAPK3, PIK3C3, WNK1, RPS6KA1, CDK2, RIPK2
